# alpha-1A adrenergic receptor binding

Organism: Homo sapiens
Source: miEAA, miRPathDB GO Molecular function mature

microRNAs (2):
hsa-miR-125a-3p, hsa-miR-491-5p
